Relations of Homo sapiens RCOR2 in curated interaction databases, through Pathway Commons

RCOR2 interacts with ARR3 (IntAct/HPRD) [PMID 16169070]; CRYAA (BioGRID) [PMID 33961781]; CTBP1 (IntAct/BioGRID) [PMID 26186194, 28514442, 33961781]; CTBP2 (BioGRID) [PMID 30585266]; DCAF12L2 (BioGRID) [PMID 33961781]; DYNLL1 (BioGRID) [PMID 33961781, 35271311]; DYNLL2 (BioGRID) [PMID 33961781]; ECE2 (BioGRID) [PMID 33961781]; EEF1AKMT4 (BioGRID) [PMID 33961781]; EEF1AKMT4-ECE2 (BioGRID) [PMID 33961781]; HDAC1 (IntAct/BioGRID) [PMID 23752268, 28514442, 33961781, 34709266]; HDAC11 (IntAct/BioGRID) [PMID 23752268]; HDAC2 (IntAct/BioGRID) [PMID 21258344, 23752268, 35271311]; HMG20A (IntAct/BioGRID) [PMID 28514442, 33961781]; HMG20B (IntAct/BioGRID) [PMID 26186194, 28514442, 33961781]; KDM1A (IntAct/BioGRID) [PMID 24726434, 28420882, 34079125, 34709266]; NOL4 (BioGRID) [PMID 33961781]; PDGFRL (BioGRID) [PMID 33961781]; PHF21A (BioGRID) [PMID 34709266]; PRDM16 (BioGRID) [PMID 33961781]; S100B (BioGRID) [PMID 33961781]; SMARCA4 (IntAct) [PMID 28420882]; SMARCC1 (IntAct) [PMID 28420882]; SP110 (BioGRID) [PMID 31753913]; SUMO2 (BioGRID) [PMID 19394292].
RCOR2 interacts with TAF1 (BioGRID) [PMID 31753913]; TRIM24 (BioGRID) [PMID 31753913]; ZMYM2 (BioGRID) [PMID 32891193, 33961781]; ZMYM3 (BioGRID) [PMID 28242625]; ZMYND8 (BioGRID) [PMID 31753913]; ZNF174 (BioGRID) [PMID 33961781]; ZSCAN5A (IntAct/BioGRID) [PMID 28514442, 33961781].